Gene list: dermis
Species: Danio rerio
Database: FishEnrichr library Anatomy GeneRIF
Set type: genes linked to the term through PubMed papers that mention both

Genes (11):
- ptch1 (patched 1)
- rac1a (Rac family small GTPase 1a)
- braf (B-Raf proto-oncogene, serine/threonine kinase)
- col14a1a (collagen, type XIV, alpha 1a)
- fbln1 (fibulin 1)
- ptch2 (patched 2)
- her1 (hairy-related 1)
- adrb2a (adrenoceptor beta 2, surface a)
- hmcn2 (hemicentin 2)
- ripply1 (ripply transcriptional repressor 1)
- LOC100331704
